OPLAH (Homo sapiens): relations recorded in curated interaction databases

OPLAH interacts with GK (BioGRID) [PMID 21988832]; HOXA1 (IntAct/BioGRID) [PMID 21653829]; MAPT (IntAct) [PMID 35063084]; NUDCD1 (IntAct) [PMID 29021621]; POU6F2 (IntAct/BioGRID) [PMID 32296183]; PTGES2 (BioGRID) [PMID 33961781]; RECQL4 (BioGRID) [PMID 29229926]; TPK1 (IntAct/BioGRID) [PMID 32296183]; TRIM67 (BioGRID) [PMID 36215168]; ZNF451 (BioGRID) [PMID 32296183]; ZRANB1 (BioGRID) [PMID 35944360].